Leishmania mexicana: curated Gene Ontology annotations
Source: UniProt-GOA
Evidence codes: EXP inferred from experiment; IC inferred by curator; IDA direct assay; IMP mutant phenotype; IPI physical interaction; ISS sequence or structural similarity

MAP kinase activity (molecular function, GO:0004707)
- MPK4 (Mitogen-activated protein kinase 4): enables, IDA PMID:20178803

MAP kinase kinase activity (molecular function, GO:0004708)
- MKK5 (Mitogen-activated protein kinase kinase 5): enables, IDA PMID:20178803

dolichyl-phosphate beta-D-mannosyltransferase activity (molecular function, GO:0004582)
- dpms (Dolichol-phosphate mannosyltransferase): enables, IDA PMID:11689705

identical protein binding (molecular function, GO:0042802)
- pmm (Phosphomannomutase): enables, IDA PMID:16963079

isomerase activity (molecular function, GO:0016853)
- pmm: enables, IDA PMID:11689705; enables, IDA PMID:16963079

magnesium ion binding (molecular function, GO:0000287)
- pmm: enables, IDA PMID:16963079
- dpms: enables, ISS

manganese ion binding (molecular function, GO:0030145)
- dpms: enables, ISS

phosphoglycerate kinase activity (molecular function, GO:0004618)
- PGKC (Phosphoglycerate kinase, glycosomal): enables, ISS
- PGKB (Phosphoglycerate kinase, cytosolic): enables, ISS

phosphomannomutase activity (molecular function, GO:0004615)
- pmm: enables, IDA PMID:11689705; enables, IDA PMID:16963079

phosphopyruvate hydratase activity (molecular function, GO:0004634)
- ENO (phosphopyruvate hydratase): enables, IDA PMID:17382932

protein domain specific binding (molecular function, GO:0019904)
- ENO: enables, IPI with UniProtKB:P00747 PMID:17653767

protein homodimerization activity (molecular function, GO:0042803)
- pmm: enables, IDA PMID:16963079

protein kinase activity (molecular function, GO:0004672)
- MKK4 (Putative mitogen-activated protein kinase kinase 4): enables, IDA PMID:15882412

protein serine kinase activity (molecular function, GO:0106310)
- MPK4: enables, EXP PMID:16384531; enables, EXP PMID:20178803

protein serine/threonine kinase activator activity (molecular function, GO:0043539)
- MKK5: enables, IDA PMID:20178803

protein serine/threonine kinase activity (molecular function, GO:0004674)
- MPK4: enables, IDA PMID:16384531

protein tyrosine kinase activity (molecular function, GO:0004713)
- MKK5: enables, EXP PMID:20178803

GDP-mannose biosynthetic process (biological process, GO:0009298)
- pmm: involved in, IC PMID:11689705; involved in, IC PMID:16963079

GPI anchor biosynthetic process (biological process, GO:0006506)
- dpms: involved in, IC PMID:11689705

MAPK cascade (biological process, GO:0000165)
- MKK5: involved in, IDA PMID:20178803

dolichol phosphate mannose biosynthetic process (biological process, GO:0180047)
- dpms: involved in, IDA PMID:11689705

dolichol-linked oligosaccharide biosynthetic process (biological process, GO:0006488)
- dpms: involved in, IDA PMID:11689705

glycolipid biosynthetic process (biological process, GO:0009247)
- pmm: involved in, IMP PMID:11689705
- dpms: involved in, IMP PMID:10329621

protein N-linked glycosylation (biological process, GO:0006487)
- pmm: involved in, IMP PMID:11689705

protein phosphorylation (biological process, GO:0006468)
- MKK4: involved in, IDA PMID:15882412

cell surface (cellular component, GO:0009986)
- ENO: located in, IDA PMID:17653767

cilium (cellular component, GO:0005929)
- MKK4: located in, IDA PMID:15882412

cytoplasm (cellular component, GO:0005737)
- pmm: located in, IDA PMID:11689705

cytosol (cellular component, GO:0005829)
- MKK4: located in, IDA PMID:15882412
- ENO: located in, IDA PMID:17382932

endoplasmic reticulum membrane (cellular component, GO:0005789)
- dpms: located in, IDA PMID:11689705

external side of plasma membrane (cellular component, GO:0009897)
- ENO: located in, IDA PMID:17382932

nucleus (cellular component, GO:0005634)
- MKK4: located in, IDA PMID:15882412

peroxisome (cellular component, GO:0005777)
- dpms: located in, ISS
